Organism: Homo sapiens
Source: miEAA, miRPathDB GO Biological process mature

microRNAs (40):
hsa-miR-196b-3p, hsa-miR-4678, hsa-miR-146a-5p, hsa-miR-138-5p, hsa-miR-27a-3p, hsa-miR-199a-5p, hsa-miR-21-5p, hsa-miR-29a-3p, hsa-miR-17-5p, hsa-miR-200b-3p, hsa-miR-182-5p, hsa-miR-378a-3p, hsa-miR-15a-5p, hsa-miR-92a-3p, hsa-miR-451a, hsa-miR-205-5p, hsa-miR-145-5p, hsa-miR-195-5p, hsa-miR-892b, hsa-miR-185-5p, hsa-miR-34a-3p, hsa-let-7c-3p, hsa-miR-34a-5p, hsa-miR-181a-5p, hsa-miR-200a-3p,
hsa-miR-429, hsa-miR-196b-5p, hsa-miR-708-5p, hsa-miR-199a-3p, hsa-miR-487b-3p, hsa-miR-141-3p, hsa-miR-203a-3p, hsa-miR-200c-3p, hsa-miR-146b-5p, hsa-miR-15b-5p, hsa-miR-18a-5p, hsa-miR-493-3p, hsa-miR-497-5p, hsa-miR-125a-5p, hsa-miR-133b

microRNA set: stress-activated protein kinase signaling cascade
